Apoptosis drivers, FerrDb: gene and evidence
Organism: Homo sapiens
Each line gives the evidence, then the gene.

GOBP: positive regulation of apoptotic process [PANO1 promotes Apoptosis; go] -> PANO1
GOBP: positive regulation of apoptotic process [IP6K2 promotes Apoptosis; go] -> IP6K2
GOBP: positive regulation of apoptotic process [PCSK9 promotes Apoptosis; go] -> PCSK9
GOBP: positive regulation of apoptotic process [MAP3K20 promotes Apoptosis; go] -> MAP3K20
GOBP: positive regulation of apoptotic process [CTSL promotes Apoptosis; go] -> CTSL
GOBP: positive regulation of apoptotic process [PNMA2 promotes Apoptosis; go] -> PNMA2
GOBP: positive regulation of apoptotic process [NQO1 promotes Apoptosis; go] -> NQO1
GOBP: positive regulation of apoptotic process [CTSS promotes Apoptosis; go] -> CTSS
GOBP: positive regulation of apoptotic process [GADD45G promotes Apoptosis; go] -> GADD45G
GOBP: positive regulation of apoptotic process [SPDEF promotes Apoptosis; go] -> SPDEF
GOBP: positive regulation of apoptotic process [TP63 promotes Apoptosis; go] -> TP63
GOBP: positive regulation of apoptotic process [BECN1 promotes Apoptosis; go] -> BECN1
GOBP: positive regulation of apoptotic process [NR4A1 promotes Apoptosis; go] -> NR4A1
GOBP: positive regulation of apoptotic process [IL6 promotes Apoptosis; go] -> IL6
GOBP: positive regulation of apoptotic process [ITM2C promotes Apoptosis; go] -> ITM2C
